# Luo-Schoch-Yamamoto syndrome

Organism: Xenopus laevis
Source: Alliance of Genome Resources disease annotations
Evidence codes: IEA electronic annotation

A autosomal dominant intellectual developmental disorder characterized by global developmental delay and impaired intellectual development apparent from infancy that has material basis in heterozygous mutation in the RNF2 gene on chromosome 1q25.

Associated genes (2):
- rnf2.L (ring finger protein 2 L homeolog): implicated via orthology, IEA based on RNF2 (Hsa)
- rnf2.S (ring finger protein 2 S homeolog): implicated via orthology, IEA based on RNF2 (Hsa)

Identifier: DOID:0070416
Synonyms: LUSYAM; RNF2-ASSOCIATED NEURODEVELOPMENTAL CONDITION
Parent terms: is a autosomal dominant intellectual developmental disorder
